TG(14:0/24:1(15Z)/14:1(9Z))
Homo sapiens, Harmonizome dataset HMDB Metabolites of Enzymes

Link: http://www.hmdb.ca/metabolites/HMDB42488
Set type: metabolite
Association: protein-metabolite associations by manual literature curation
Measurement: association by literature curation

Genes (34):
LIPG MOGAT3 PNPLA4 CEL SLC27A1 PNPLA3 APOB CPT1B CETP APOA4 CPT2 MTTP MGLL LIPF LIPE APOC3 PNLIP LIPA LPL DGAT1 CPT1A APOE CES1 LIPC PLB1
P4HB DGAT2 CD36 MOGAT1 APOA5 PNLIPRP1 APOA1 PNLIPRP2 MOGAT2
